# chorionic epithelium

Organism: Homo sapiens
Source: Harmonizome dataset TISSUES Text-mining Tissue Protein Expression Evidence Scores
Set type: tissue
Association: protein-tissue associations from automated text-mining of biomedical literature
Measurement: association by text-mining

Genes (38):
- CSTL1 (cystatin like 1)
- CSH1 (chorionic somatomammotropin hormone 1)
- CSH2 (chorionic somatomammotropin hormone 2)
- HEXD (hexosaminidase D)
- ANXA6 (annexin A6)
- ACP2 (acid phosphatase 2, lysosomal)
- SDF4 (stromal cell derived factor 4)
- S100G (S100 calcium binding protein G)
- TFAP2A (transcription factor AP-2 alpha)
- HPGD (15-hydroxyprostaglandin dehydrogenase)
- VEGFA (vascular endothelial growth factor A)
- FGF2 (fibroblast growth factor 2)
- LAP3 (leucine aminopeptidase 3)
- FN1 (fibronectin 1)
- IFI30 (IFI30 lysosomal thiol reductase)
- G6PD (glucose-6-phosphate dehydrogenase)
- CALB1 (calbindin 1)
- GUSB (glucuronidase beta)
- ANXA2 (annexin A2)
- ANXA1 (annexin A1)
- DECR1 (2,4-dienoyl-CoA reductase 1)
- ANGPT2 (angiopoietin 2)
- MLANA (melan-A)
- CTSL (cathepsin L)
- GLB1 (galactosidase beta 1)
- CMA1 (chymase 1)
- CA2 (carbonic anhydrase 2)
- VEGFC (vascular endothelial growth factor C)
- ACP3 (acid phosphatase 3)
- ALPG (alkaline phosphatase, germ cell)
- ALPL (alkaline phosphatase, biomineralization associated)
- ALPP (alkaline phosphatase, placental)
- PTCH1 (patched 1)
- REL (REL proto-oncogene, NF-kB subunit)
- CST3 (cystatin C)
- TF (transferrin)
- PRL (prolactin)
- CTSS (cathepsin S)
